Disease: hyperphosphatasia with impaired intellectual development syndrome 5
Species: Rattus norvegicus
Database: Rat Genome Database disease ontology annotations
Description: A hyperphosphatasia with impaired intellectual development syndrome that has material basis in homozygous or compound heterozygous mutation in the PIGW gene on chromosome 17q12.
Identifier: DOID:0070432
Synonyms: glycosylphosphatidylinositol biosynthesis defect 11; GPIBD11; HPMRS5; HYPERPHOSPHATASIA WITH INTELLECTUAL DISABILITY SYNDROME 5; Hyperphosphatasia with Mental Retardation Syndrome 5; PIGW-RELATED CONDITION
Parent terms: is a hyperphosphatasia with impaired intellectual development syndrome; is a Glycosylphosphatidylinositol Deficiency
Evidence codes: ISO sequence orthology

Genes annotated directly (1):
- Pigw (phosphatidylinositol glycan anchor biosynthesis, class W): ISO from OMIM
